# S,S-(2-HYDROXYETHYL)THIOCYSTEINE

Organism: Homo sapiens
Source: DSigDB
Evidence: Therapeutic Target Database

Inhibitor (7):
- ALAD (aminolevulinate dehydratase)
- PDE1A (phosphodiesterase 1A)
- PDE1B (phosphodiesterase 1B)
- PDE1C (phosphodiesterase 1C)
- PDE4B (phosphodiesterase 4B)
- SERPINB5 (serpin family B member 5)
- TYMS (thymidylate synthetase)
